Gene list: aamp
Organism: Homo sapiens
Source: Harmonizome dataset GeneRIF Biological Term Annotations
Set type: biological term
Association: gene-biological term associations from literature-supported statements describing functions of genes
Measurement: association by literature curation
angio-associated, migratory cell protein. The gene is a member of the immunoglobulin superfamily. The encoded protein is associated with angiogenesis, with potential roles in endothelial tube formation and the migration of endothelial cells. It may also regulate smooth muscle cell migration via the RhoA pathway. The encoded protein can bind to heparin and may mediate heparin-sensitive cell adhesion. [provided by RefSeq, Oct 2014] (NCBI Entrez Gene Database, 14)

Genes (2):
- NOD2 (nucleotide binding oligomerization domain containing 2)
- AAMP (angio associated migratory cell protein)
